GO term: zinc ion binding
Species: Drosophila melanogaster
Database: Gene Ontology annotations
Description: Binding to a zinc ion (Zn).
Identifier: GO:0008270
Synonyms: zinc binding; Zn binding
Parent terms: is a transition metal ion binding
Aspect: molecular function
Evidence codes: IBA biological aspect of ancestor; IDA direct assay; IEA electronic annotation; IMP mutant phenotype; ISM sequence model; ISS sequence or structural similarity; NAS non-traceable author statement

Genes annotated directly (150):
- CG2926 (uncharacterized protein): enables, ISM PMID:21912646
- CG13442 (uncharacterized protein): enables, IEA; ISM PMID:21912646
- narya (narya): enables, ISM PMID:21912646
- CG32847 (uncharacterized protein): enables, ISM PMID:21912646
- hiw (highwire): enables, ISM PMID:21912646
- lt (light): enables, ISM PMID:21912646
- Roc1b (Regulator of cullins 1b): enables, IEA; ISM PMID:21912646
- CG11414 (uncharacterized protein): enables, ISM PMID:21912646
- Cnot4 (CCR4-NOT transcription complex subunit 4): enables, ISM PMID:21912646
- CG4325 (uncharacterized protein): enables, ISM PMID:21912646
- Rnf146 (Ring finger protein 146): enables, IEA; ISM PMID:21912646
- CG5334 (uncharacterized protein): enables, ISM PMID:21912646
- Rchy1 (Ring finger and CHY zinc finger domain containing 1): enables, IEA; ISM PMID:21912646
- Rbpn-5 (Rabaptin-5): enables, ISM PMID:21912646
- CG5347 (uncharacterized protein): enables, ISM PMID:21912646
- mib1 (mind bomb 1): enables, IEA; ISM PMID:21912646
- mura (murashka): enables, ISM PMID:21912646
- Rnf11 (Ring finger protein 11): enables, ISM PMID:21912646
- mdlc (midlife crisis): enables, ISM PMID:21912646
- sordd2 (suppression of retinal degeneration disease 1 upon overexpression 2): enables, ISM PMID:21912646
- Iru (Iruka): enables, ISM PMID:21912646
- Roc1a (Regulator of cullins 1a): enables, NAS PMID:12062088; IEA; ISM PMID:21912646
- Acer (Angiotensin-converting enzyme-related): enables, ISM PMID:8973330
- CG9119 (uncharacterized protein): enables, IBA; ISS PMID:16522806
- neur (neuralized): enables, ISM PMID:21912646
- Pex10 (Peroxin 10): enables, IEA; ISM PMID:21912646
- CG14435 (uncharacterized protein): enables, ISM PMID:21912646
- Mrgn1 (Mahogunin ring finger 1): enables, ISM PMID:21912646
- CG9014 (uncharacterized protein): enables, ISM PMID:21912646
- CG11134 (uncharacterized protein): enables, ISS; IEA
- CG17048 (uncharacterized protein): enables, ISM PMID:21912646
- stc (shuttle craft): enables, IEA; ISM PMID:21912646
- Mat1 (Menage a trois 1): enables, ISM PMID:21912646
- CG17260 (uncharacterized protein): enables, ISM PMID:21912646
- CG34289 (uncharacterized protein): enables, ISM PMID:21912646
- CG17721 (uncharacterized protein): enables, ISM PMID:21912646
- az2 (az2): enables, ISM PMID:9601993
- d4 (d4): enables, ISM PMID:21912646
- l(3)73Ah (lethal (3) 73Ah): enables, ISM PMID:21912646
- Mi-2 (Mi-2): enables, ISM PMID:21912646
- Cbl (Cbl proto-oncogene): enables, ISM PMID:21912646
- CG5382 (uncharacterized protein): enables, IEA; ISM PMID:21912646
- mus302 (mutagen-sensitive 302): enables, ISM PMID:21912646
- CG11360 (uncharacterized protein): enables, ISM PMID:21912646
- nenya (nenya): enables, ISM PMID:21912646
- Vps11 (Vacuolar protein sorting 11): enables, ISM PMID:21912646
- CG10761 (uncharacterized protein): enables, IEA; ISM PMID:21912646
- CG13605 (uncharacterized protein): enables, ISM PMID:21912646
- dsx (doublesex): enables, IDA PMID:10898790
- CG2681 (uncharacterized protein): enables, IEA; ISM PMID:21912646
- CG4250 (uncharacterized protein): enables, ISS; IBA
- Kpc1 (Kip1 ubiquitination-promoting complex subunit 1): enables, ISM PMID:21912646
- CG1909 (uncharacterized protein): enables, ISM PMID:21912646
- sina (seven in absentia): enables, IEA; ISM PMID:21912646
- CAHbeta (Carbonic anhydrase beta): enables, IEA; ISM PMID:20659325
- unk (unkempt): enables, NAS PMID:1339381; ISM PMID:21912646
- CG6923 (uncharacterized protein): enables, ISM PMID:21912646
- CG34375 (uncharacterized protein): enables, ISM PMID:21912646
- trx (trithorax): enables, IEA; ISM PMID:21912646
- Vps8 (Vacuolar protein sorting 8): enables, ISM PMID:21912646
- Sce (Sex combs extra): enables, ISM PMID:21912646
- ari-1 (ariadne 1): enables, IEA; ISM PMID:21912646
- Su(z)2 (Suppressor of zeste 2): enables, ISM PMID:21912646
- CG12099 (uncharacterized protein): enables, ISM PMID:21912646
- Roc2 (Regulator of cullins 2): enables, IEA; ISM PMID:21912646
- CG12362 (uncharacterized protein): enables, IEA; ISM PMID:21912646
- dor (deep orange): enables, ISM PMID:21912646
- CG8419 (uncharacterized protein): enables, IEA; ISM PMID:21912646
- elgi (early girl): enables, ISM PMID:21912646
- Bre1 (Bre1): enables, ISM PMID:21912646
- SelR (Selenoprotein R): enables, IDA PMID:12145281; IEA
- Scm (Sex comb on midleg): enables, NAS PMID:8625848; IEA
- CG7376 (uncharacterized protein): enables, ISM PMID:21912646
- CG14983 (uncharacterized protein): enables, ISM PMID:21912646
- CG17329 (uncharacterized protein): enables, ISM PMID:21912646
- CG15011 (uncharacterized protein): enables, IEA; ISM PMID:21912646
- nkd (naked cuticle): enables, IDA PMID:12354775
- POSH (Plenty of SH3s): enables, ISM PMID:21912646
- svr (silver): enables, IDA PMID:20600119; IEA
- CG30273 (uncharacterized protein): enables, ISS; IBA
- Rpn2 (Regulatory particle non-ATPase 2): enables, IDA PMID:15946124
- RNF220 (ring finger protein 220): enables, ISM PMID:21912646
- Diap1 (Death-associated inhibitor of apoptosis 1): enables, ISM PMID:21912646
- CG13344 (uncharacterized protein): enables, ISM PMID:21912646
- CG16781 (uncharacterized protein): enables, IEA; ISM PMID:21912646
- bon (bonus): enables, IEA; ISM PMID:21912646
- Ubr1 (Ubr1 ubiquitin ligase): enables, IEA; ISM PMID:21912646
- Trl (Trithorax-like): enables, IMP PMID:9878427
- sinah (sina homologue): enables, IEA; ISM PMID:21912646
- dgrn (degringolade): enables, ISM PMID:21912646
- Rpn10 (Regulatory particle non-ATPase 10): enables, IDA PMID:15946124
- CG33144 (uncharacterized protein): enables, IEA; ISM PMID:21912646
- qin (qin): enables, IEA; ISM PMID:21912646
- LUBEL (Linear Ubiquitin E3 ligase): enables, IEA; ISM PMID:21912646
- snky (sneaky): enables, ISM PMID:21912646
- Topors (Topoisomerase I-interacting protein): enables, ISM PMID:21912646
- Psc (Posterior sex combs): enables, ISM PMID:21912646
- CG32369 (uncharacterized protein): enables, ISM PMID:21912646
- nopo (no poles): enables, IEA; ISM PMID:21912646
- Traf6 (TNF-receptor-associated factor 6): enables, ISM PMID:21912646
- sordd1 (suppression of retinal degeneration disease 1 upon overexpression 1): enables, ISM PMID:21912646
- CG31807 (uncharacterized protein): enables, ISM PMID:21912646
- Lpt (Lost PHDs of trr): enables, ISM PMID:21912646
- Rpn1 (Regulatory particle non-ATPase 1): enables, IDA PMID:15946124
- RpS29 (Ribosomal protein S29): enables, IEA; ISS; IBA
- Hakai (hakai): enables, ISM PMID:21912646
- CG8910 (uncharacterized protein): enables, ISM PMID:21912646
- CG17991 (uncharacterized protein): enables, IEA; ISM PMID:21912646
- elfless (elfless): enables, ISM PMID:21912646
- CG2617 (uncharacterized protein): enables, ISM PMID:21912646
- Mul1 (Mitochondrial E3 ubiquitin protein ligase 1): enables, ISM PMID:21912646
- tn (thin): enables, ISM PMID:21912646
- roq (roquin): enables, ISM PMID:21912646
- Ubr3 (Ubr3 ubiquitin ligase): enables, IEA; ISM PMID:21912646
- CG12477 (uncharacterized protein): enables, ISM PMID:21912646
- CG5071 (uncharacterized protein): enables, IEA; ISM PMID:21912646
- CG8141 (uncharacterized protein): enables, ISM PMID:21912646
- Ltn1 (Listerin E3 ubiquitin protein ligase 1): enables, ISM PMID:21912646
- Trim9 (Tripartite motif containing 9): enables, IEA; ISM PMID:21912646
- CG17717 (uncharacterized protein): enables, IEA; ISM PMID:21912646
- Diap2 (Death-associated inhibitor of apoptosis 2): enables, ISM PMID:21912646
- dx (deltex): enables, IEA; ISM PMID:21912646
- CG7694 (uncharacterized protein): enables, ISM PMID:21912646
- lmgA (lemming A): enables, IEA; ISM PMID:21912646
- mei-P26 (meiotic P26): enables, IEA; ISM PMID:21912646
- Pex2 (Peroxin 2): enables, IEA; ISM PMID:21912646
- CG4080 (uncharacterized protein): enables, IEA; ISM PMID:21912646
- CG4646 (uncharacterized protein): enables, ISS; IBA
- ari-2 (ariadne 2): enables, IEA; ISM PMID:21912646
- Mkrn1 (Makorin 1): enables, ISM PMID:21912646
- mib2 (mind bomb 2): enables, IEA; ISM PMID:21912646
- stl (stall): enables, ISM PMID:19752215
- sip3 (septin interacting protein 3): enables, ISM PMID:21912646
- CG33552 (uncharacterized protein): enables, ISM PMID:21912646
- Nse1 (Non-SMC element 1): enables, ISM PMID:21912646
- snama (something that sticks like glue): enables, IEA; ISM PMID:21912646
- CG2991 (uncharacterized protein): enables, IEA; ISM PMID:21912646
- dnr1 (defense repressor 1): enables, ISM PMID:21912646
- CG10916 (uncharacterized protein): enables, ISM PMID:21912646
- CG5555 (uncharacterized protein): enables, IEA; ISM PMID:21912646
- Trc8 (TRC8 ring finger protein): enables, ISM PMID:21912646
- gzl (godzilla E3 ubiquitin protein ligase): enables, ISM PMID:21912646
- CG1317 (uncharacterized protein): enables, IEA; ISM PMID:21912646
- CG15814 (uncharacterized protein): enables, ISM PMID:21912646
- Hpf1 (Histone PARylation factor 1): enables, IDA PMID:20088964
- CG9855 (uncharacterized protein): enables, IEA; ISM PMID:21912646
- gol (goliath): enables, ISM PMID:21912646
- CG13481 (uncharacterized protein): enables, ISM PMID:21912646
- Rpn3 (Regulatory particle non-ATPase 3): enables, IDA PMID:15946124
- CG17019 (uncharacterized protein): enables, ISM PMID:21912646

Genes annotated directly: enables, IEA (344):
Coq4, CG18417, Paris, tll, snRNP-U1-C, ph-p, l(3)mbt, Parp1, CG1529, CG1792, CG42585, CG30094, CG1463, CG11696, Pex12, CG8773, Polr2I, CG8945, CG18764, CG43689, dbf, CG18473, CG31223, CAH15, CG14667,
EcR, srp, dbr, Zmynd8, grn, PGRP-SC1a, CG10280, CG14711, CG10431, CG8204, Polr2K, CG18476, CG31019, AlaRS-m, dah, Dyb, CG12795, Usp5, mld, CAH16, CG8206, CG6763, Hr51, CG11902, spt4,
CG10669, Mpi, dsf, Sirt2, CG8388, CG7963, CG8353, G9a, CARPB, GATAd, CG10602, Polr1H, GluRS-m, CG15286, CG8562, CARPA, CG32473, CG6689, pnr, CG31642, Upf1, Top3alpha, CG31365, CG31922, HDAC6,
CAH14, Kdm2, Usp16-45, kni, CG5715, CAH1, CG6769, pad, ERR, shn, Neu2, CG2889, ref(2)P, PGRP-SB1, Sodh1, CG10147, Hr78, CG12942, phyl, ctrip, x16, Fntb, Spg7, eg, Dys,
CG31457, AlaRS, Tes, Psa, CG4017, CG4707, CG12219, MTA1-like, Noa36, Dlip1, usp, CG10492, CG8319, CG4291, SP1029, CG6974, Zif, CG4318, PGRP-LE, CG8117, ph-d, Semp1, CG17803, CG2915, CG14820,
knrl, not, CG31233, CG8563, PGRP-SA, CG31445, Hr39, CG3097, lark, abs, CG14441, nom, CG8564, CG17359, AdamTS-A, CG15073, ouib, Ypel, FBXO11, Bhmt, trem, CG46339, CG4622, CG8774, PGRP-SD,
tld, CG4408, CG2111, CG31198, Hr38, CG17612, CG10321, CG2790, CG15253, D19A, CG12374, CAH13, pk, egg, Nna1, CAH8, CG12863, idc, PGRP-SC1b, qjt, CG31343, inaC, noi, TfIIS, nanos,
CG3918, Hr4, CG11586, chif, CG8301, Hr83, CG6654, CG8539, Sfmbt, CG2712, Usp39, drn, mbm, CG31109, Galt, CG8560, CG12379, PGRP-SB2, CG4282, CG5849, tna, CG12391, Cfp1, chm, Taf2,
Zn72D, CG6951, PGRP-LC, CG4820, CG4424, RecQ4, CG10366, Tet, Su(var)2-10, CG11839, CG15435, Pkc53E, Ada2b, CAH5, CG18585, CG7631, CG10274, PolE1, CG13123, Ada2a, Nnk, CG7386, CG11951, CAH7, PGRP-LD,
Hr3, Hnf4, CG8089, Odj, CNBP, Sgf11, Mmp1, Sf3a2, CG4678, CG7653, CG1647, wek, Rabex-5, esn, Lmpt, CG11710, M1BP, prg, CAH6, CG8360, CG11695, CG17633, CG31388, Sodh2, superdeath,
CG17568, CG8349, PGRP-LF, E(var)3-9, CG3224, ranshi, Ype, Dora, pita, CG7025, PGRP-LA, CG6106, ftz-f1, CG42335, Sec23, CG15141, CG8159, wech, Eip75B, CG4730, CG6696, CG17806, Afg3l2, dpy, Mmp2,
GATAe, CG40470, CG42300, hyd, CG1231, CG6254, CG42264, tok, CG17801, CAH2, Lim1, nej, CG5516, Traf4, CG6813, CG30020, hang, D19B, CG32486, CG17361, PGRP-LB, indra, brat, Polr3K, grau,
CG42299, CG3502, CG14710, woc, CG4854, CG3108, CG9806, CG10654, Eip78C, park, Zpr1, dwg, PGRP-SC2, Hr96, cerv, CG44002, Zcchc7, Clp, Ssl1, svp, Su(var)3-9, CG3526, CG31917, Sirt4, CG4467,
CG15254, CG15368, CAH9, CG3032, CG31835, CAH4, lin-28, SF1, Meics, Lim3, CG11865, CG6071, CG15255, Kcmf1, CG32379, poe, CAH3, CG4565, CG2202

Genes annotated directly: enables, IEA; IBA (5):
- Fdh (Formaldehyde dehydrogenase)
- Sec24AB (Secretory 24AB)
- Sec24CD (Secretory 24CD)
- DhpD (Dihydropterin deaminase)
- Polr2L (RNA polymerase II, I and III subunit L)

Genes annotated directly: enables, IEA; ISS (7):
CG31441, CG17328, CG3281, Zaf1, CG9215, kipf, CG30431

Genes annotated directly: enables, ISS (8):
CG14655, CG5245, strat, Timp, CG11247, CG10543, fab1, CG4496

Genes annotated directly: enables, IBA (18):
- CG12645 (uncharacterized protein)
- CG13510 (uncharacterized protein)
- CG13511 (uncharacterized protein)
- CG13516 (uncharacterized protein)
- CG13559 (uncharacterized protein)
- CG30195 (uncharacterized protein)
- CG30196 (uncharacterized protein)
- CG30269 (uncharacterized protein)
- CG32280 (uncharacterized protein)
- CG32413 (uncharacterized protein)
- CG34445 (uncharacterized protein)
- CG42565 (uncharacterized protein)
- CG43326 (uncharacterized protein)
- CG6168 (uncharacterized protein)
- isoQC (iso Glutaminyl cyclase)
- meep (meep)
- mora (morgana)
- QC (Glutaminyl cyclase)

Shown not to apply (1):
- CSN6 (COP9 signalosome subunit 6): enables, IDA PMID:22575649
